# female meiosis I (GO:0007144)

Organism: Homo sapiens
Source: miEAA, GO Annotations indirect mature

microRNAs (9):
hsa-miR-3124-3p, hsa-miR-3130-3p, hsa-miR-3685, hsa-miR-384, hsa-miR-4252, hsa-miR-5009-3p, hsa-miR-500b-3p, hsa-miR-6769a-3p, hsa-miR-6807-5p
